Set: GOMF_CALMODULIN_BINDING
Species: Homo sapiens
Database: MSigDB 2026.2.Hs, GO molecular function
Description: calmodulin binding
Exact source: GO:0005516

Members (123):
UNC13A, PCYT1A, SYT7, RIT1, SPA17, RGS2, NRGN, SLC8A1, PNCK, MAPKAPK2, CALD1, EEF1A1, KCNN1, PHKA1, MAP6, MARCKSL1, CACNA1C, PHKA2, PPP3R1, AKAP12, KCNQ1, ESR1, STRN4, MYO9B, CAMK1D,
IQCF1, PPP3CA, NGFR, DDX5, KCNQ2, DAPK1, FKBP8, SMTNL1, CAMSAP1, CAMK2G, CAMSAP3, CAMK2B, MYO3A, MYO1D, ASPM, RGS16, ADORA2A, TPRG1L, ATP2B4, CAMK2D, SCN2A, SPHK1, MKNK1, KCNN2, CAMK2A,
MBP, MARCKS, WFS1, CDK5RAP2, TRPV4, GRIN1, SYT1, MYO6, UNC13C, PLCB1, KCNQ3, NOS1, RYR2, TTN, MYH3, TRPV1, UNC13B, ENKUR, IQGAP2, TRPV6, MAPKAPK5, CFAP221, PCP4, IQGAP3, RYR1,
MIP, IQCB1, PPP3CB, CAMKV, SCN5A, CAMKK2, VAMP2, STRN3, MYO1E, CEACAM1, MAP6D1, ATP2B2, GAP43, BASP1, PPP3CC, MKNK2, CAMK1, UBR4, NOS2, PHKG1, ADCY8, IQGAP1, EEA1, PLCB3, STRN,
MYLK2, KCNN4, CAMK1G, PHKG2, RGS1, EEF2K, AKT1, MAPKAPK3, ATP5IF1, SLC24A4, DRC9, MYO7A, CAMK4, CAMSAP2, RIT2, RGS4, CAMKK1, AKAP5, PHKB, KCNN3, FAS, DAPK2, NOS3
